# ZNF558 (zinc finger protein 558)

Organism: Homo sapiens
Source: ChEA3 tissue library, breast
Content: genes co-expressed with the factor in samples of this tissue

Co-expressed genes (300):
ZNF605, ZNF439, ZNF793, ZNF264, ZNF266, ZFP14, ZNF506, ZNF440, ZNF875, ZNF763, ZNF621, C2orf92, ZNF528, ZNF8, ZNF844, ATP6AP1L, ZNF667, ZNF154, ZNF329, ZNF677, GABPB2, MPV17L, LRRC57, SLC25A16, ZNF662,
LRIG2, ZNF713, ZNF562, ZNF419, ZNF83, CA5A, AGO3, CNKSR3, TMEM67, ZNF556, XPNPEP3, GK5, MSH5, GTF2IRD2, ZNF383, HEMK1, RPS6KA5, ZBTB25, NPHP1, ZNF549, IDO2, ZNF554, ZNF891, NANOG, ZNF69,
SPEF2, ZNF665, ZNF780B, SANBR, ZNF726, TVP23C, RP1-296G17.3, ZNF347, AMY2B, ZNF37BP, GPR82, ZNF283, SLC35E3, CERS5, ZNF529, AC110926.4, ZNF445, ZNF674, ZNF829, C5AR2, BMS1P1, BCLAF3, PLCXD1, LINC02210, SAG,
TRMT9B, HOOK3, SLC24A4, IFT172, GTF2IP7, HINFP, SBF2, ZNF850, DAPK2, DRAXIN, SLC16A10, ZNF396, SLC25A34, CLNK, ABHD18, ZNF280D, SEC14L6, NCBP3, CFLAR, EP400P1, RP11-568K15.1, CRYZL1, WDR31, MITD1, PNLIPRP1,
DNAL1, GUSBP3, SCAI, FBXL2, ASPA, NPIPB4, ZNF766, MORN3, ARL10, INTU, CYB5R5, ZNF669, RABL2A, CROCCP3, KCNA7, TMEM266, DYNC2LI1, ZNF716, THAP6, TCF23, RILPL2, ANKLE2, MAPKAPK5, NPHP3, SETD4,
ZNF37A, ZNF432, CHST12, SNX29P2, METTL2B, SLC33A1, ZNF430, HELB, CCDC30, RP11-111M22.2, CHRNA7, ATP6V0A2, ZNF738, IGHVII-30-43, GOLGA2P5, TCTN1, MRPS17P1, ACBD7, RASEF, CASP8, ODF2L, ZNF559, ZKSCAN3, ZNF773, UGGT2,
ELMOD3, PLEKHA5, EFHC1, ZNF611, CRYBB2P1, TMEM68, ZNF826P, ANGEL2, CHST6, ZNF785, AL354828.2, MS4A10, SCN3B, RAD51D, ZNF486, WHAMM, CACNB4, TLCD2, ZNF577, CCDC40, LRRC2, ZNF385C, INPP5B, DNAJC24, KLF8,
FAM153B, AS3MT, HSD17B2, MTO1, RP11-339B9.1, KCTD19, ZNF568, KIF6, SMAD2, DDX50P1, CCDC57, HERC2P9, NIBAN3, MAP3K15, PCDHGA6, KLRD1, PHACTR4, ZNF225, HAP1, ZNF774, SZT2, MTRFR, BKGD, BCL2L14, AC156455.2,
CASP16P, L3MBTL1, LPO, NPFFR1, KIR3DX1, PROSER3, LRRC74B, C2orf81, ICE2, CTD-2521M24.4, FAM227A, WTIP, FNTA, TMEM116, PSPN, MANSC1, ALG11, CATSPERG, ZNF789, SFI1, UBN2, ZNF841, ACOT11, ATXN3, N4BP2L2,
STAG3L3, RP11-504P24.3, CRX, SLC35A3, DDX25, KCNAB3, ZNF546, DACT3, PKD1L2, CCDC66, C8orf44, TMEM192, LRRC36, ZNF43, CFAP221, OLA1P3, YIPF4, TCEANC2, ALPK1, NMNAT1, ASB18, ZNF429, MCF2L2, PEAK1, GATD1,
MAS1, ABRAXAS1, EGFL8, ZNF814, ASB3, NOS1, RNF125, CYP3A5, POLR1HASP, NOPCHAP1, ZSCAN30, SHPRH, CCDC158, RP11-586D19.1, HYKK, ATP1A4, KANSL1, SFT2D2, NPAP1, ZNF606, NLGN4Y, GTF2H2, SLC36A2, RP11-722G7.1, LY6G5B,
CFAP91, MYO18A, ZNF532, NKTR, LHFPL5, ZNF514, NUP42, OR7D2, TNNT2, DPY19L2P2, GTF2IRD2B, ZNF483, CSPG4P12, OPA3, L3MBTL4, AKR7L, TLCD3B, LAIR1, TOGARAM2, FRRS1L, CTD-2245F17.3, CTD-3088G3.8, PUS10, CEP112, SPACA6
